Organism: Danio rerio
Source: Gene Ontology annotations
Aspect: biological process
Evidence codes: ISS sequence or structural similarity

Genes annotated directly (1):
- mapda (N6-Methyl-AMP deaminase): involved in, ISS

GO term: toxic metabolite repair
A cellular process that, through single- or multi-step enzymatic reactions, repairs toxic endogenous compounds, formed as by-products of primary metabolism, by converting them into useful metabolites.
Identifier: GO:0110052
Parent terms: is a metabolite repair; is a cellular detoxification
